Organism: Mus musculus
Source: Alliance of Genome Resources curated wild-type expression
Aspect: anatomical structure

Genes expressed here (35):
- Zic5 (zinc finger protein of the cerebellum 5): (TS20, RNA in situ) PMID:11044622
- Tbx2 (T-box 2): (TS20, RNA in situ) PMID:23633963
- Msx1 (msh homeobox 1): (TS22, RNA in situ) PMID:1680375; (TS21, RNA in situ) PMID:2565278
- Aldh1a2 (aldehyde dehydrogenase family 1, subfamily A2): (TS20, RNA in situ) PMID:23633963
- Wrnip1 (Werner helicase interacting protein 1): (TS23, RNA in situ) PMID:21267068
- Adamts5 (ADAM metallopeptidase with thrombospondin type 1 motif 5): (TS23, RNA in situ) PMID:19250981
- Id1 (inhibitor of DNA binding 1, HLH protein): (TS21, RNA in situ) PMID:1361374; (TS20, RNA in situ) PMID:8922523; 1 more
- Irx6 (Iroquois homeobox 6): (TS22, RNA in situ) PMID:11520674; (TS21, RNA in situ) PMID:11520674
- Robo2 (roundabout guidance receptor 2): (TS21, RNA in situ) PMID:33347679
- Lsamp (limbic system-associated membrane protein): (TS21, RNA in situ) PMID:39349721
- Gli3 (GLI-Kruppel family member GLI3): (TS20, RNA in situ) PMID:9073443; (TS20, RNA in situ) PMID:9006072; 1 more
- Meis2 (Meis homeobox 2): (TS21, RNA in situ) PMID:25861444; (TS21, RNA in situ) PMID:9337137; 1 more
- Irx3 (Iroquois related homeobox 3): (TS21, RNA in situ) PMID:11520674; (TS22, RNA in situ) PMID:11520674
- Bmp2 (bone morphogenetic protein 2): (TS20, RNA in situ) PMID:16207730; (TS20, RNA in situ) PMID:21194678; 1 more
- Rarb (retinoic acid receptor, beta): (TS21, RNA in situ) PMID:2161730; (TS21, RNA in situ) PMID:10842077; 1 more
- Id3 (inhibitor of DNA binding 3): (TS20, RNA in situ) PMID:8922523
- Bmpr1b (bone morphogenetic protein receptor, type 1B): (TS21, RNA in situ) PMID:10644413; (TS20, RNA in situ) PMID:10644413
- Zeb1 (zinc finger E-box binding homeobox 1): (TS21, RNA in situ) PMID:9389660
- Hoxa5 (homeobox A5): (TS20, RNA in situ) PMID:10030592
- Rbp1 (retinol binding protein 1, cellular): (TS21, RNA in situ) PMID:1966045
- Id2 (inhibitor of DNA binding 2): (TS20, RNA in situ) PMID:8922523
- Hoxa13 (homeobox A13): (TS20, RNA in situ) PMID:15733672
- Vps26b (VPS26 retromer complex component B): (TS20, RNA in situ) PMID:16190980
- Bambi (BMP and activin membrane-bound inhibitor): (TS20, RNA in situ) PMID:11165491; (TS21, RNA in situ) PMID:11165491
- Gas2 (growth arrest specific 2): (TS20, RNA in situ) PMID:10049561
- Negr1 (neuronal growth regulator 1): (TS21, RNA in situ) PMID:39349721
- Gli2 (GLI-Kruppel family member GLI2): (TS20, RNA in situ) PMID:9006072
- Mecom (MDS1 and EVI1 complex locus): (TS22, RNA in situ) PMID:1893871
- Msx2 (msh homeobox 2): (TS20, RNA in situ) PMID:21194678
- Bmp4 (bone morphogenetic protein 4): (TS22, RNA in situ) PMID:10644413
- Tmem119 (transmembrane protein 119): (TS20, RNA in situ) PMID:20025746
- Bmp7 (bone morphogenetic protein 7): (TS20, RNA in situ) PMID:21194678; (TS20, RNA in situ) PMID:8792608; 1 more
- Slit3 (slit guidance ligand 3): (TS23, RNA in situ) PMID:33347679; (TS22, RNA in situ) PMID:33347679
- Slit2 (slit guidance ligand 2): (TS21, RNA in situ) PMID:33347679; (TS23, RNA in situ) PMID:33347679; 1 more
- Irx5 (Iroquois homeobox 5): (TS21, RNA in situ) PMID:11520674; (TS22, RNA in situ) PMID:11520674

Further genes annotated to more specific terms (11):
- Stambpl1 (STAM binding protein like 1)
- Tns3 (tensin 3)
- Nell2 (NEL-like 2)
- Sgk1 (serum/glucocorticoid regulated kinase 1)
- Galnt9 (polypeptide N-acetylgalactosaminyltransferase 9)
- Rgcc (regulator of cell cycle)
- Mical3 (microtubule associated monooxygenase, calponin and LIM domain containing 3)
- Osr1 (odd-skipped related transcription factor 1)
- Lrrtm1 (leucine rich repeat transmembrane neuronal 1)
- Fap (fibroblast activation protein)
- Sostdc1 (sclerostin domain containing 1)

Structure: hindlimb interdigital region mesenchyme
Identifier: EMAPA:32955
Parent terms: is a foot mesenchyme; is a limb interdigital region mesenchyme; part of hindlimb interdigital region
Child terms with annotated genes: interdigital region between hindlimb digits 1 and 2 mesenchyme (10); interdigital region between hindlimb digits 2 and 3 mesenchyme (9); interdigital region between hindlimb digits 3 and 4 mesenchyme (9); interdigital region between hindlimb digits 4 and 5 mesenchyme (11)
